GO term: G-protein alpha-subunit binding
Species: Macaca mulatta
Database: Gene Ontology annotations
Description: Binding to a G-protein alpha subunit. The alpha subunit binds a guanine nucleotide.
Identifier: GO:0001965
Synonyms: G-alpha protein subunit binding
Parent terms: is a protein binding
Aspect: molecular function
Evidence codes: IBA biological aspect of ancestor; IEA electronic annotation; ISS sequence or structural similarity

Genes annotated directly (8):
- ADGRV1 (adhesion G protein-coupled receptor V1): enables, IBA
- F2R (coagulation factor II thrombin receptor): enables, IEA; ISS
- F2RL1 (F2R like trypsin receptor 1): enables, IEA; ISS
- GPSM1 (G protein signaling modulator 1): enables, IBA
- GPSM2 (G protein signaling modulator 2): enables, IBA; IEA
- OPRM1 (opioid receptor mu 1): enables, IBA; IEA; ISS
- RGS22 (regulator of G protein signaling 22): enables, IEA; IBA
- RIC8A (RIC8 guanine nucleotide exchange factor A): enables, IBA; IEA

Genes annotated directly: enables, IEA (14):
CCDC88A, CCDC88C, DRD1, DRD2, GAS2L2, HTR2B, NPY2R, RGS1, RGS10, RGS14, RGS2, RGS7, RIC8B, SASH1
